# MULTIPLE SCLEROSIS

Organism: Homo sapiens
Source: Enrichr library GWAS Catalog 2025
Set type: genes mapped to variants associated with a trait
Resource: https://www.ebi.ac.uk/gwas

Genes (389):
ABI3BP, ADCY3, AFF1, AGAP2, AGBL2, AHI1, AKAP13, ALDH1L1, ALPK2, ANKRD55, APLF, APOA5, ARHGAP26, ARHGEF10, ARHGEF3, ARL11, ASAP1, ASAP2, ASF1A, ATF1, ATP6V1G3, ATXN1, B4GALT5, BACH2, BATF,
BATF3, BCAS1, BCL10, BCL2, BCL2L11, BCL6, BCL9L, BHLHE40, BORCS8-MEF2B, CAMK2G, CARD11, CASP8, CBFA2T3, CBLB, CCDC12, CCL22, CCR4, CD2, CD200R1, CD226, CD28, CD40, CD48, CD5, CD58,
CD6, CD69, CD86, CDC37, CDH3, CDHR3, CENPO, CHD7, CHST12, CIMAP1B, CLDN7, CLEC16A, CLEC2D, CNR2, COG6, CR1L, CRTAP, CSF2RB, CSGALNACT2, CSMD1, CTLA4, CTSH, CXCR4, CXCR5, CYP24A1,
CYP27B1, DDAH1, DDX6, DIPK1A, DIRAS2, DKKL1, DLEU7, DLL4, DNMT3A, DOCK10, DPP4, DRAP1, DSC1, EGFL6, ELMO1, EN1, ENTHD1, EOMES, EPPK1, EPS15L1, ERG, ESPN, ETS1, ETV3L, ETV7,
EVI5, EXOC2, EXTL2, FAM167A, FAM167B, FAM221B, FAM241A, FBXO45, FBXO48, FCRL1, FCRL3, FNDC1, FOXP1, FPR2, FPR3, FRMD6, FUCA2, GALC, GARIN3, GATA3, GFI1, GIMAP6, GPC5, GPR65, GRB2,
HACE1, HBS1L, HHEX, HLA-B, HLA-DQB1, HLA-DRA, HLA-DRB1, HORMAD1, HOXA1, HTR3A, IFI30, IFITM3, IFNGR2, IGSF23, IKZF1, IKZF2, IKZF3, IL10RB, IL12A, IL12B, IL20RA, IL22RA2, IL2RA, IL6, IL7,
IL7R, ILDR1, INAVA, INTS8, IQCB1, IQGAP1, IRF8, ITGA4, ITPR1, JADE2, JAK1, JAZF1, JDP2, KCP, KIF1B, KIF21B, KIF27, KL, KLF3, KLF6, KPNB1, L3MBTL3, LBH, LCK, LCN6,
LEF1, LIMK2, LIPG, LPCAT1, LPIN3, LPP, LRRC34, LTBR, LY86, LZTFL1, MAF, MALT1, MAMSTR, MANBA, MAP3K14, MAPK1, MAPK10, MAPK3, MARCHF1, MAZ, MCL1, MCTP1, MEF2B, MEF2C, MERTK,
METTL1, MINK1, MLANA, MLLT10, MMEL1, MMP10, MPHOSPH9, MPO, MPV17L2, MRGPRE, MTHFR, MYB, MYBPC3, MYC, MYNN, MYO5B, NAB1, NADK, NCF4, NCKAP5, NCOA2, NCOA5, NCOR2, NDFIP1, NFKB1,
NFKBIZ, NGRN, NLRC5, NPEPPS, NR1D1, NUDT12, OLIG3, OS9, PAPOLG, PDE3B, PDE4A, PDE4B, PDZRN4, PHGDH, PHKG1, PHLDB1, PITPNM2, PKIA, PLCL2, PLEK, PLEKHG5, PLXNC1, POPDC3, POU2AF1, PRDX5,
PREP, PRICKLE1, PRM1, PRM2, PRM3, PRR5L, PRXL2B, PTEN, PTGER4, PTPN11, PTPRK, PUS10, PVR, PXT1, RAD51B, RASGEF1A, RASGRP1, RBM17, RCL1, RCOR1, RDX, RGCC, RGS1, RGS14, RGS21,
RHOH, RMI2, RNASEL, RORA, RPL5, RPS6KA5, RPS6KB1, RRAS2, RREB1, RUNX3, SAE1, SAMD12, SCAF11, SCAMP2, SCO2, SETD1A, SFMBT1, SGSM2, SH2B3, SH3BP2, SH3GL2, SHMT1, SIDT1, SLA, SLAMF1,
SLAMF6, SLAMF7, SLC15A2, SLC25A36, SLC2A4RG, SLC30A7, SLC44A2, SLC6A16, SLC7A10, SLC7A6OS, SLC9A8, SLC9B1, SMARCA4, SMG6, SOCS1, SOX8, SP140, SPMIP7, SPRED2, STAT3, STAT4, SYDE2, SYK, TAGAP, TBKBP1,
TBX21, TBX6, TCF7, TEF, TERT, TET2, TG, TGFBR3, THADA, THEMIS, TIMMDC1, TLL1, TMEM244, TMEM39A, TMEM47, TMEM74B, TNFAIP3, TNFAIP8, TNFRSF14, TNFRSF1A, TNFSF14, TNIP2, TNIP3, TNP2, TOX2,
TRAF3, TREH, TRIB2, TRIM14, TRIM2, TRIM71, TSBP1, TSFM, TTC28, TXK, TYK2, UBE2E3, UBXN6, UCK2, UNK, VANGL2, VAV2, VCAM1, VMP1, VTI1A, VWA8, WWOX, YWHAG, ZBTB38, ZBTB46,
ZBTB7B, ZC2HC1A, ZC3HAV1, ZFP36L1, ZHX3, ZIC1, ZMIZ1, ZNF217, ZNF365, ZNF433, ZNF438, ZNF652, ZNF746, ZNHIT3
